Organism: Homo sapiens
Source: miEAA, GO Annotations indirect mature

microRNAs (82):
hsa-miR-4728-5p hsa-miR-486-3p hsa-miR-3122 hsa-miR-499b-5p hsa-miR-507 hsa-miR-656-3p hsa-miR-3689a-3p hsa-miR-3680-3p hsa-miR-3913-5p hsa-miR-665 hsa-miR-5699-3p hsa-miR-3689b-3p hsa-miR-4433a-3p hsa-miR-24-3p hsa-miR-448 hsa-miR-7106-5p hsa-miR-6785-5p hsa-miR-510-5p hsa-miR-548t-5p hsa-miR-6799-5p hsa-miR-8054 hsa-miR-593-3p hsa-miR-450b-5p hsa-miR-4731-5p hsa-miR-4722-5p
hsa-miR-199a-5p hsa-miR-6788-5p hsa-miR-3671 hsa-miR-3664-3p hsa-miR-4695-5p hsa-miR-660-5p hsa-miR-129-5p hsa-miR-548k hsa-miR-1247-3p hsa-miR-149-3p hsa-miR-7977 hsa-miR-383-3p hsa-miR-486-5p hsa-miR-4505 hsa-miR-10b-5p hsa-miR-6895-3p hsa-miR-1825 hsa-miR-153-3p hsa-miR-30b-3p hsa-miR-1305 hsa-miR-335-3p hsa-miR-887-5p hsa-miR-5787 hsa-miR-7161-5p hsa-miR-4494
hsa-miR-4768-3p hsa-miR-4742-3p hsa-miR-4284 hsa-miR-6721-5p hsa-miR-450a-1-3p hsa-miR-6818-3p hsa-miR-5693 hsa-miR-557 hsa-miR-485-5p hsa-miR-30c-1-3p hsa-miR-6732-3p hsa-miR-624-5p hsa-miR-607 hsa-miR-548n hsa-miR-548az-5p hsa-miR-1277-5p hsa-miR-548u hsa-miR-6779-5p hsa-miR-548as-3p hsa-miR-6780a-5p hsa-miR-6883-5p hsa-miR-548av-5p hsa-miR-6884-5p hsa-miR-10a-5p hsa-miR-199b-5p
hsa-miR-1273h-5p hsa-miR-3689c hsa-miR-6513-5p hsa-miR-4684-5p hsa-miR-30c-2-3p hsa-miR-339-5p hsa-miR-4421

microRNA set: regulation of postsynaptic density protein 95 clustering (GO:1902897)
